mesoderm development
Bos taurus, Gene Ontology annotations

The process whose specific outcome is the progression of the mesoderm over time, from its formation to the mature structure. The mesoderm is the middle germ layer that develops into muscle, bone, cartilage, blood and connective tissue.

Identifier: GO:0007498
Parent terms: is a tissue development; is a animal gross anatomical part developmental process
Child terms with annotated genes: gonadal mesoderm development (1); mesoderm morphogenesis (16); paraxial mesoderm development (1); lateral mesoderm development (6); mesendoderm development (2); intermediate mesoderm development (1)
Aspect: biological process
Evidence codes: IEA electronic annotation

Genes annotated directly (3):
- BMP4 (bone morphogenetic protein 4): involved in, IEA
- NOG (noggin): involved in, IEA
- SMAD2 (SMAD family member 2): involved in, IEA

Further genes annotated to more specific terms (21):
- HOXA11 (homeobox A11)
- MESP1 (mesoderm posterior bHLH transcription factor 1)
- HMGA2 (high mobility group AT-hook 2)
- MSGN1 (mesogenin 1)
- SIX2 (SIX homeobox 2)
- FOXC1 (forkhead box C1)
- NODAL (nodal growth differentiation factor)
- AMH (anti-Mullerian hormone)
- SMIM43 (small integral membrane protein 43)
- PRKACA (protein kinase cAMP-activated catalytic subunit alpha)
- AHDC1 (AT-hook DNA binding motif containing 1)
- EOMES (eomesodermin)
- MESP2 (mesoderm posterior bHLH transcription factor 2)
- SMO (smoothened, frizzled class receptor)
- CITED2 (Cbp/p300 interacting transactivator with Glu/Asp rich carboxy-terminal domain 2)
- SCX (scleraxis bHLH transcription factor)
- SHH (sonic hedgehog signaling molecule)
- SNAI1 (snail family transcriptional repressor 1)
- ITGA8 (integrin subunit alpha 8)
- CRB2 (crumbs cell polarity complex component 2)
- KDM6B (lysine demethylase 6B)
